Organism: Caenorhabditis elegans
Source: Gene Ontology annotations
Aspect: cellular component
Evidence codes: IBA biological aspect of ancestor; IEA electronic annotation

Genes annotated directly (5):
- apa-2: part of, IEA; IBA
- aps-2 (AP complex subunit sigma): part of, IEA
- dpy-23: part of, IBA
- unc-17 (Vesicular acetylcholine transporter unc-17): part of, IBA
- unc-41 (Putative stoned B-like protein): part of, IBA

GO term: AP-2 adaptor complex
A heterotetrameric AP-type membrane coat adaptor complex that consists of alpha, beta2, mu2 and sigma2 subunits, and links clathrin to the membrane surface of a vesicle, and the cargo receptors during receptor/clathrin mediated endocytosis. Vesicles with AP-2-containing coats are normally found primarily near the plasma membrane, on endocytic vesicles. In at least humans, the AP-2 complex can be heterogeneric due to the existence of multiple subunit isoforms encoded by different alpha genes (alphaA and alphaC).
Identifier: GO:0030122
Synonyms: HA2; HA2 clathrin adaptor
Parent terms: is a clathrin adaptor complex; is a plasma membrane protein complex; part of clathrin coat of endocytic vesicle; part of clathrin coat of coated pit
